Organism: Mus musculus
Source: Mouse Genome Informatics, Mammalian Phenotype annotations of single-gene genotypes

Genes whose perturbation gives this phenotype (150):
- Ivns1abp (influenza virus NS1A binding protein): Ivns1abp<tm1Htno>/Ivns1abp<tm1Htno> PMID:15485691
- Atp2a2: Atp2a2<tm1Fwuy>/Atp2a2<tm1Fwuy> PMID:11679415
- Platr4 (pluripotency associated transcript 4): Platr4<em#Dlsp>/Platr4<em#Dlsp> PMID:36347239
- Cacna2d1 (calcium channel, voltage-dependent, alpha2/delta subunit 1): Cacna2d1<tm1Aschw>/Cacna2d1<tm1Aschw> PMID:19429829
- Hcn4 (hyperpolarization-activated, cyclic nucleotide-gated K+ 4): Hcn4<tm1Rsei>/Hcn4<tm1Rsei> PMID:18219271
- Mef2c (myocyte enhancer factor 2C): Mef2c<tm1Eno>/Mef2c<tm1Eno> PMID:9162005
- Cacna1c (calcium channel, voltage-dependent, L type, alpha 1C subunit): Cacna1c<tm1.1Wac>/Cacna1c<tm1.1Wac> PMID:24218620; Cacna1c<tm2.1Wac>/Cacna1c<tm2.1Wac> PMID:25368181
- Gas2l3 (growth arrest-specific 2 like 3): Gas2l3<tm1d(EUCOMM)Hmgu>/Gas2l3<tm1d(EUCOMM)Hmgu> PMID:28698371
- Tnni3k (TNNI3 interacting kinase): Tnni3k<B>/Tnni3k<B> PMID:37628941
- Lims2 (LIM and senescent cell antigen like domains 2): Lims2<tm1.1Chen>/Lims2<tm1.1Chen> PMID:19652092
- Prkag2 (protein kinase, AMP-activated, gamma 2 non-catalytic subunit): Prkag2<tm1.1Geno>/Prkag2<tm1.1Geno> PMID:29097735
- Clec9a (C-type lectin domain family 9, member a): Clec9a<tm1b(KOMP)Wtsi>/Clec9a<tm1b(KOMP)Wtsi>
- Nos3 (nitric oxide synthase 3, endothelial cell): Nos3<tm1Unc>/Nos3<tm1Unc> PMID:12176963; Nos3<tm1Unc>/Nos3<tm1Unc> PMID:15350840; Nos3<tm1Plh>/Nos3<tm1Plh> PMID:11907582
- Mrgprd (MAS-related GPR, member D): Mrgprd<tm5Mjz>/Mrgprd<tm5Mjz> PMID:30339496
- Nos1 (nitric oxide synthase 1, neuronal): Nos1<tm1Plh>/Nos1<tm1Plh> PMID:11907582
- Dusp14 (dual specificity phosphatase 14): Dusp14<em1Lyg>/Dusp14<em1Lyg> PMID:26891723
- Nexn (nexilin): Nexn<tm1.1Zhh>/Nexn<tm1.1Zhh> PMID:26659360; Nexn<em1Chen>/Nexn<em1Chen> PMID:32814711; Nexn<tm1.1Chen>/Nexn<tm1.1Chen> PMID:30982350
- Ngf (nerve growth factor): Ngf<tm1.1Blhe>/Ngf<+> PMID:23091165
- Rbm20 (RNA binding motif protein 20): Rbm20<tm1Hgra>/Rbm20<tm1Hgra> PMID:24599837; Rbm20<em1Hide>/Rbm20<em1Hide> PMID:33110103; Rbm20<em1Hide>/Rbm20<+> PMID:33110103; 1 more
- Dmd (dystrophin, muscular dystrophy): Dmd<mdx>/Dmd<mdx> PMID:26566673
- Mybpc3 (myosin binding protein C, cardiac): Mybpc3<tm1Rmos>/Mybpc3<tm1Rmos> PMID:11909824; Mybpc3<tm1Lcrr>/Mybpc3<tm1Lcrr> PMID:15249187; Mybpc3<tm2.1Lcrr>/Mybpc3<tm2.1Lcrr> PMID:19590044; 1 more
- Lmod2 (leiomodin 2 (cardiac)): Lmod2<tm1(KOMP)Vlcg>/Lmod2<tm1(KOMP)Vlcg> PMID:26487682; Lmod2<Tn(pb-Act-RFP)1.1Zhu>/Lmod2<Tn(pb-Act-RFP)1.1Zhu> PMID:27274810
- Wsb2 (WD repeat and SOCS box-containing 2): Wsb2<tm1b(EUCOMM)Hmgu>/Wsb2<tm1b(EUCOMM)Hmgu>
- Lztr1 (leucine-zipper-like transcriptional regulator, 1): Lztr1<tm1a(EUCOMM)Wtsi>/Lztr1<+> PMID:30442762
- 3425401B19Rik (RIKEN cDNA 3425401B19 gene): 3425401B19Rik<em1Liyu>/3425401B19Rik<em1Liyu> PMID:38950288; 3425401B19Rik<em1Liyu>/3425401B19Rik<+> PMID:38950288
- 1700021F13Rik (RIKEN cDNA 1700021F13 gene): 1700021F13Rik<em1Smoc>/1700021F13Rik<em1Smoc> PMID:36318802
- Nrg1 (neuregulin 1): Nrg1<tm1Leth>/Nrg1<tm1Leth> PMID:8643489
- Des (desmin): Des<tm1.1Ccrs>/Des<tm1.1Ccrs> PMID:25394388; Des<tm1.1Ccrs>/Des<+> PMID:25394388; Des<tm1Cba>/Des<tm1Cba> PMID:11827695
- Perm1 (PPARGC1 and ESRR induced regulator, muscle 1): Perm1<em1Jswn>/Perm1<em1Jswn> PMID:36419485
- Hopx (HOP homeobox): Hopx<tm1Eno>/Hopx<tm1Eno> PMID:12297046
- Ace2 (angiotensin converting enzyme 2): Ace2<tm1Pngr>/Ace2<tm1Pngr> PMID:12075344; Ace2<tm1Pngr>/Y PMID:12075344
- Wars1 (tryptophanyl-tRNA synthetase1): Wars1<tm1b(EUCOMM)Hmgu>/Wars1<+>
- Sod1 (superoxide dismutase 1, soluble): Sod1<tm1Dkd>/Sod1<tm1Dkd> PMID:10679476
- Ndrg4 (N-myc downstream regulated gene 4): Ndrg4<tm1b(KOMP)Wtsi>/Ndrg4<tm1b(KOMP)Wtsi>
- A1cf (APOBEC1 complementation factor): A1cf<Tg(Myh6-cre/Esr1*)1Jmk>/A1cf<+> PMID:19520971
- Acot12 (acyl-CoA thioesterase 12): Acot12<em1(IMPC)Hmgu>/Acot12<em1(IMPC)Hmgu>
- Gjc1 (gap junction protein, gamma 1): Gjc1<tm1.1Kni>/Gjc1<tm1.1Kni> PMID:10903175; Gjc1<tm1Kni>/Gjc1<tm1Kni> PMID:10903175; Gjc1<tm1.2(Gjd2)Kwi>/Gjc1<tm1.2(Gjd2)Kwi> PMID:20930146
- Itgb3 (integrin beta 3): Itgb3<tm1Hyn>/Itgb3<tm1Hyn> PMID:17184791
- Adra1b (adrenergic receptor, alpha 1b): Adra1b<tm1Cta>/Adra1b<tm1Cta> PMID:15466664
- Spp1 (secreted phosphoprotein 1): Spp1<tm1Rit>/Spp1<tm1Rit> PMID:15165989
- Il6 (interleukin 6): Il6<tm1Kopf>/Il6<tm1Kopf> PMID:19234091
- Ddr2 (discoidin domain receptor family, member 2): Ddr2<tm1.1(cre/Esr1*)Rcow>/Ddr2<tm1.1(cre/Esr1*)Rcow> PMID:24993042
- Lrrc10 (leucine rich repeat containing 10): Lrrc10<tm1Sgt>/Lrrc10<tm1Sgt> PMID:23236519
- Raf1 (Raf1 proto-oncogene, serine/threonine kinase): Raf1<tm1.1Bgn>/Raf1<+> PMID:21339642
- Cnot3 (CCR4-NOT transcription complex, subunit 3): Cnot3<tm1Pngr>/Cnot3<+> PMID:20371351
- Gja1 (gap junction protein, alpha 1): Gja1<tm6.1(Gjb3)Kwi>/Gja1<tm6.1(Gjb3)Kwi> PMID:16449318
- Sh3tc1 (SH3 domain and tetratricopeptide repeats 1): Sh3tc1<tm1b(EUCOMM)Hmgu>/Sh3tc1<tm1b(EUCOMM)Hmgu>
- Ctnna3 (catenin alpha 3): Ctnna3<tm1.1Fvr>/Ctnna3<tm1.1Fvr> PMID:22421363
- Lmod3 (leiomodin 3 (fetal)): Lmod3<em1Eno>/Lmod3<em1Eno> PMID:25774500
- Tmprss2 (transmembrane protease, serine 2): Tmprss2<tm2b(EUCOMM)Hmgu>/Tmprss2<tm2b(EUCOMM)Hmgu>
- Srsf5 (serine and arginine-rich splicing factor 5): Srsf5<em1Nju>/Srsf5<em1Nju> PMID:34622152
- Mmp9 (matrix metallopeptidase 9): Mmp9<tm1Tvu>/Mmp9<tm1Tvu> PMID:18332263
- Lamp2 (lysosomal-associated membrane protein 2): Lamp2<tm1Psa>/Lamp2<tm1Psa> PMID:10972293; Lamp2<tm1.2Ces>/Y PMID:34459252
- Ep300 (E1A binding protein p300): Ep300<tm1Dli>/Ep300<tm1Dli> PMID:9590171
- Rbpms (RNA binding protein gene with multiple splicing): Rbpms<em1Eno>/Rbpms<em1Eno> PMID:35472321
- Uvrag (UV radiation resistance associated gene): Uvrag<Tn(pb-Act-RFP)1.100107015-HRAZhu>/Uvrag<Tn(pb-Act-RFP)1.100107015-HRAZhu> PMID:24081163
- Hprt1 (hypoxanthine phosphoribosyltransferase 1): Hprt1<tm1Dhm>/Y PMID:16461894; Hprt1<tm1Dhm>/Hprt1<tm1Dhm> PMID:16461894
- Ckm (creatine kinase, muscle): Ckm<tm1Bew>/Ckm<tm1Bew> PMID:11978729
- Tph1 (tryptophan hydroxylase 1): Tph1<tm1Mlt>/Tph1<tm1Mlt> PMID:14597720
- Zfp280d (zinc finger protein 280D): Zfp280d<em1(IMPC)Hmgu>/Zfp280d<em1(IMPC)Hmgu>
- Glrx3 (glutaredoxin 3): Glrx3<Gt(RRF094)Byg>/Glrx3<+> PMID:18929570
- Xirp1 (xin actin-binding repeat containing 1): Xirp1<tm1Dofr>/Xirp1<tm1Dofr> PMID:19843512
- Atp1a1 (ATPase, Na+/K+ transporting, alpha 1 polypeptide): Atp1a1<tm1Ling>/Atp1a1<+> PMID:10360172
- Asxl3 (ASXL transcriptional regulator 3): Asxl3<tm1.1(ASXL3*P723R)Clia>/Asxl3<tm2.1(ASXL3*P1817A)Clia> PMID:32696347
- Hrc (histidine rich calcium binding protein): Hrc<tm1.1Desa>/Hrc<tm1.1Desa> PMID:28859293
- Vcl (vinculin): Vcl<tm1Eda>/Vcl<tm1Eda> PMID:9486805
- Myzap (myocardial zonula adherens protein): Myzap<tm1Norf>/Myzap<tm1Norf> PMID:26719331
- Sgcd (sarcoglycan, delta (dystrophin-associated glycoprotein)): Sgcd<tm1Mcn>/Sgcd<tm1Mcn> PMID:23695275
- Cav1 (caveolin 1, caveolae protein): Cav1<tm1Mls>/Cav1<tm1Mls> PMID:14690422; Cav1<em2(IMPC)Ics>/Cav1<em2(IMPC)Ics>
- Ergic2 (ERGIC and golgi 2): Ergic2<tm1.1Bcgen>/Ergic2<tm1.1Bcgen> PMID:34994051
- Plin5 (perilipin 5): Plin5<tm1Tosu>/Plin5<tm1Tosu> PMID:22532565; Plin5<tm1Macl>/Plin5<tm1Macl> PMID:27376234
- Strip2 (striatin interacting protein 2): Strip2<tm1.2Tac>/Strip2<tm1.2Tac> PMID:27122098
- Plce1 (phospholipase C, epsilon 1): Plce1<tm1Tkat>/Plce1<tm1Tkat> PMID:15743817
- Ergic3 (ERGIC and golgi 3): Ergic3<tm1.1Bcgen>/Ergic3<tm1.1Bcgen> PMID:34994051
- Efna1 (ephrin A1): Efna1<tm1Jinc>/Efna1<tm1Jinc> PMID:20960543
- Shc1 (src homology 2 domain-containing transforming protein C1): Shc1<tm1Paw>/Shc1<tm1Paw> PMID:10809671
- Mapk8 (mitogen-activated protein kinase 8): Mapk8<tm1Flv>/Mapk8<tm1Flv> PMID:16579967
- Hbegf (heparin-binding EGF-like growth factor): Hbegf<tm2Mek>/Hbegf<tm2Mek> PMID:14597776
- Tbc1d25 (TBC1 domain family, member 25): Tbc1d25<Gt(IST10205D5)Tigm>/Y PMID:32210723
- Tns3 (tensin 3): Tns3<em1(IMPC)Bay>/Tns3<+>
- Slc6a6 (solute carrier family 6 (neurotransmitter transporter, taurine), member 6): Slc6a6<tm1Jaz>/Slc6a6<tm1Jaz> PMID:18407290
- Lep (leptin): Lep<ob>/Lep<ob> PMID:16394172
- Hilpda (hypoxia inducible lipid droplet associated): Hilpda<em1(IMPC)Mhzh>/Hilpda<em1(IMPC)Mhzh>
- Csrp3 (cysteine and glycine-rich protein 3): Csrp3<tm1Crni>/Csrp3<tm1Crni> PMID:11087268
- Cmtm3 (CKLF-like MARVEL transmembrane domain containing 3): Cmtm3<em1Wlh>/Cmtm3<em1Wlh> PMID:37229825
- Mlip (muscular LMNA-interacting protein): Mlip<tm1.1(cre)Dzw>/Mlip<tm1.1(cre)Dzw> PMID:26436652
- Lepr (leptin receptor): Lepr<db>/Lepr<db> PMID:16443782
- Vegfa (vascular endothelial growth factor A): Vegfa<tm1Pec>/Vegfa<tm1Pec> PMID:10229225
- Myh10 (myosin, heavy polypeptide 10, non-muscle): Myh10<tm3.1Rsad>/Myh10<tm3.1Rsad> PMID:24825879; Myh10<tm6(Myh9/GFP)Rsad>/Myh10<tm6(Myh9/GFP)Rsad> PMID:17519229
- Fbxo10 (F-box protein 10): Fbxo10<tm1b(KOMP)Wtsi>/Fbxo10<tm1b(KOMP)Wtsi>
- Xiap (X-linked inhibitor of apoptosis): Xiap<tm1Vdr>/Xiap<tm1Vdr> PMID:22327219
- Sectm1a (secreted and transmembrane 1A): Sectm1a<em1Gcfa>/Sectm1a<em1Gcfa> PMID:32170929
- S100a1 (S100 calcium binding protein A1): S100a1<tm1Jhh>/S100a1<tm1Jhh> PMID:11909974; S100a1<tm1Jhh>/S100a1<+> PMID:11909974
- Slc6a4 (solute carrier family 6 (neurotransmitter transporter, serotonin), member 4): Slc6a4<tm1Kpl>/Slc6a4<tm1Kpl> PMID:16380550
- Mir22 (microRNA 22): Mir22<tm1.1Arod>/Mir22<tm1.1Arod>
- Mrps12 (mitochondrial ribosomal protein S12): Mrps12<em2.2Afi>/Mrps12<em2.2Afi> PMID:31721250
- Ppp1r13l (protein phosphatase 1, regulatory subunit 13 like): Ppp1r13l<wa3>/Ppp1r13l<wa3> PMID:15661756
- Timp3 (tissue inhibitor of metalloproteinase 3): Timp3<tm1Rkho>/Timp3<tm1Rkho> PMID:16037568
- Dsg2 (desmoglein 2): Dsg2<tm1b(EUCOMM)Wtsi>/Dsg2<tm1b(EUCOMM)Wtsi>; Dsg2<tm1d(EUCOMM)Wtsi>/Dsg2<tm1d(EUCOMM)Wtsi> PMID:27170944
- Alpk3 (alpha-kinase 3): Alpk3<Gt(OST149512)Lex>/Alpk3<Gt(OST149512)Lex> PMID:21441111; Alpk3<tm1b(EUCOMM)Hmgu>/Alpk3<tm1b(EUCOMM)Hmgu>
- Hand2 (heart and neural crest derivatives expressed 2): Hand2<tm1Dsr>/Hand2<tm1Dsr> PMID:9171826
- Ank2 (ankyrin 2, brain): Ank2<em1Melr>/Ank2<em1Melr> PMID:37182735
- Ldb3 (LIM domain binding 3): Ldb3<tm6.2Chen>/Ldb3<tm6.2Chen> PMID:21303826
- Mapk14 (mitogen-activated protein kinase 14): Mapk14<tm1Nbr>/Mapk14<tm1Nbr> PMID:10949032
- Clu (clusterin): Clu<tm1Jakh>/Clu<tm1Jakh> PMID:11067863
- Smad7 (SMAD family member 7): Smad7<tm1.1Shou>/Smad7<tm1.1Shou> PMID:18952608
- Aldh2 (aldehyde dehydrogenase 2, mitochondrial): Aldh2<tm1Dmro>/Aldh2<+> PMID:29677191
- Nedd4l (neural precursor cell expressed, developmentally down-regulated gene 4-like): Nedd4l<tm1.2Blyg>/Nedd4l<tm1.2Blyg> PMID:18524855
- Med30 (mediator complex subunit 30): Med30<m1Btlr>/Med30<m1Btlr>
- Mir208a (microRNA 208a): Mir208a<tm1.1Eno>/Mir208a<tm1.1Eno> PMID:17379774
- Rbpj (recombination signal binding protein for immunoglobulin kappa J region): Rbpj<tm1Kyo>/Rbpj<+> PMID:21493891
- Mapk1 (mitogen-activated protein kinase 1): Mapk1<tm1Melo>/Mapk1<+> PMID:15096454; Mapk1<tm1Melo>/Mapk1<+> PMID:17709754
- Myh6: Myh6<tm1Rbns>/Myh6<+> PMID:8878443; Myh6<tm1Ces>/Myh6<+> PMID:16983074; Myh6<tm1Ces>/Myh6<tm1Ces> PMID:16983074; 2 more
- Rreb1 (ras responsive element binding protein 1): Rreb1<em1Rtpl>/Rreb1<+> PMID:32938917
- Scn5a (sodium channel, voltage-gated, type V, alpha): Scn5a<tm3(SCN5A*)Rdn>/Scn5a<tm3(SCN5A*)Rdn> PMID:21824921; Scn5a<tm1(SCN5A)Rdn>/Scn5a<tm3(SCN5A*)Rdn> PMID:21824921
- Ryr2 (ryanodine receptor 2, cardiac): Ryr2<tm1Slh>/Ryr2<+> PMID:16873551; Ryr2<tm2.1Wex>/Ryr2<tm2.1Wex> PMID:21098440
- Hey2 (hairy/enhancer-of-split related with YRPW motif 2): Hey2<tm1Mtc>/Hey2<tm1Mtc> PMID:12454287
- Corin (corin, serine peptidase): Corin<tm1Qwu>/Corin<tm1Qwu> PMID:15637153
- Micu2 (mitochondrial calcium uptake 2): Micu2<Gt(OST409343)Lex>/Micu2<Gt(OST409343)Lex> PMID:29073106
- Kansl1 (KAT8 regulatory NSL complex subunit 1): Kansl1<em1.1Cya>/Kansl1<+> PMID:35177641
- Lemd2 (LEM domain containing 2): Lemd2<em1Eno>/Lemd2<em1Eno> PMID:36377660
- Ttn (titin): Ttn<shru>/Ttn<shru> PMID:15136139; Ttn<tm1Brge>/Ttn<+> PMID:19406126
- Fbxw5 (F-box and WD-40 domain protein 5): Fbxw5<em1Syli>/Fbxw5<em1Syli> PMID:32971071
- Tnnt2 (troponin T2, cardiac): Tnnt2<tm1Feah>/Tnnt2<tm1Feah> PMID:18612386; Tnnt2<tm2.1Feah>/Tnnt2<+> PMID:27936050
- Bcar1 (breast cancer anti-estrogen resistance 1): Bcar1<tm1Hhi>/Bcar1<tm1Hhi> PMID:9697697
- Atp1a2 (ATPase, Na+/K+ transporting, alpha 2 polypeptide): Atp1a2<tm2Ling>/Atp1a2<+> PMID:10360172
- Arsb (arylsulfatase B): Arsb<tm1Cptr>/Arsb<tm1Cptr> PMID:12904606
- Aplnr (apelin receptor): Aplnr<tm1.1Tq>/Aplnr<tm1.1Tq> PMID:19767528
- Trpm2 (transient receptor potential cation channel, subfamily M, member 2): Trpm2<tm1.1Jych>/Trpm2<tm1.1Jych> PMID:23376831
- Cirbil (cardiac injury related BCLAF1-inhibiting lncRNA): Cirbil<em1Cya>/Cirbil<em1Cya> PMID:33483496
- Pkn1 (protein kinase N1): Pkn1<tm1Ajmc>/Pkn1<tm1Ajmc> PMID:29045568
- Fgf2 (fibroblast growth factor 2): Fgf2<tm1Doe>/Fgf2<tm1Doe> PMID:17150229; Fgf2<tm2Doe>/Fgf2<tm2Doe> PMID:17150229
- Kcng2 (potassium voltage-gated channel, subfamily G, member 2): Kcng2<em1(IMPC)Bay>/Kcng2<em1(IMPC)Bay>
- Myoz2 (myozenin 2): Myoz2<tm1Eno>/Myoz2<tm1Eno> PMID:15543153
- Srl (sarcalumenin): Srl<tm1Hta>/Srl<tm1Hta> PMID:15569689
- Ctsl (cathepsin L): Ctsl<tm1Cptr>/Ctsl<tm1Cptr> PMID:11972068
- Apln (apelin): Apln<tm1Tq>/Apln<tm1Tq> PMID:19767528; Apln<tm1Tq>/Y PMID:19767528
- Cdk5rap1 (CDK5 regulatory subunit associated protein 1): Cdk5rap1<tm1.2Tomik>/Cdk5rap1<tm1.2Tomik> PMID:25738458
- Ncam2 (neural cell adhesion molecule 2): Ncam2<tm1b(EUCOMM)Hmgu>/Ncam2<tm1b(EUCOMM)Hmgu>
- Nxn (nucleoredoxin): Nxn<tm1a(EUCOMM)Wtsi>/Nxn<+>
- Gt(ROSA)26Sor (gene trap ROSA 26, Philippe Soriano): Gt(ROSA)26Sor<tm37(H1/tetO-RNAi:Tafazzin)Arte>/Gt(ROSA)26Sor<+> PMID:21068380
- cmy1: cmy1/cmy1 PMID:19387734
- Nos1ap (nitric oxide synthase 1 (neuronal) adaptor protein): Nos1ap<tm1Tsso>/Nos1ap<tm1Tsso> PMID:27170476
- Aifm1 (apoptosis-inducing factor, mitochondrion-associated 1): Aifm1<Hq>/Aifm1<Hq> PMID:15933268; Aifm1<Hq>/Y PMID:15933268
- Ate1 (arginyltransferase 1): Ate1<tm1Akas>/Ate1<tm1Akas> PMID:18948421
- Mylk3 (myosin light chain kinase 3): Mylk3<tm1Jtst>/Mylk3<tm1Jtst> PMID:20943660; Mylk3<tm1Jtst>/Mylk3<+> PMID:20943660; Mylk3<tm1.1Hkas>/Mylk3<tm1.1Hkas> PMID:23095280
- cmy2: cmy2/cmy2 PMID:19387734
- Lmna (lamin A): Lmna<tm1Gbon>/Lmna<tm1Gbon> PMID:22773734; Lmna<tm2.1Gbon>/Lmna<+> PMID:23575224
- Rangrf (RAN guanine nucleotide release factor): Rangrf<tm1.1Tke>/Rangrf<tm1.1Tke> PMID:35533905
- Ptpn11 (protein tyrosine phosphatase, non-receptor type 11): Ptpn11<tm1.1Ics>/Ptpn11<+> PMID:25288766

Further genes annotated to more specific terms (71):
Aars1 Abcc9 Abi3bp Adcy6 Adipoq Adm Akap13 Atpaf1 Bag5 Cap2 Casq2 Cav3 Cdc42 Cert1 Chd4 Cmya5 Col1a1 Cox7a1 Creg1 Crem Cryab Dnm1l Dsc2 Egfr Emd
Fam120b Fhod3 Fkbp1a Galnt1 Gipc1 Grem2 Grk2 Hspb8 Idua Ier3 Il18 Irx4 Klf15 Klk1 Kras Lama4 Lnhrt Lrrc25 Map3k1 Mb Myl2 Ndufs6 Nek6 Nkx2-5 Nol3
Pax3 Pdlim3 Plat Pnpla2 Ppargc1a Ppp3r1 Rxra Slc4a1 Smarcd3 Sod2 Speg Synm Tbx20 Tecrl Thbs4 Thra Tmem70 Tnf Txnip Vav3 Zfpm2

Phenotype: decreased cardiac muscle contractility
inability or reduced ability of the heart muscle to shorten or to develop increased tension, often measured by dP/dT max, fractional shortening (FS), velocity of circumferential fiber shortening (Vcfc), peak of aortic outflow velocity (PAV), and ventricular ejection fraction volume
Identifier: MP:0005140
Synonyms: decreased cardiac muscle contraction; impaired cardiac contractility; impaired cardiac muscle contractility; reduced cardiac contractility; reduced cardiac muscle contractility
Parent terms: is a impaired muscle contractility; is a abnormal cardiac muscle contractility
Child terms with annotated genes: decreased heart ventricle muscle contractility (105)
